rhizomelic chondrodysplasia punctata type 1
Saccharomyces cerevisiae S288C, Alliance of Genome Resources disease annotations

A rhizomelic chondrodysplasia punctata that has material basis in autosomal recessive inheritance of homozygous or compound heterozygous mutation in the PEX7 gene on chromosome 6q23.3.

Identifier: DOID:0110851
Synonyms: CDPR; Chondrodystrophia calcificans punctata; PBD9; Peroxisome Biogenesis Disorder 9; RCDP1
Parent terms: is a rhizomelic chondrodysplasia punctata
Evidence codes: IEA electronic annotation

Associated genes (1):
- PEX7 (Pex7p): implicated via orthology, IEA based on PEX7 (Hsa), Pex7 (Mmu)
